Organism: Homo sapiens
Source: GenCC gene-disease validity submissions

Genes (1):
- ATP4A (ATPase H+/K+ transporting subunit alpha): supportive (autosomal recessive, Orphanet) PMID:25678551

Disease: familial gastric type 1 neuroendocrine tumor
Identifier: MONDO:0018742
